# SNORA73B

Organism: Homo sapiens
Source: miEAA, NPInter precursor

microRNAs (2):
hsa-mir-150, hsa-mir-24-1
